Organism: Homo sapiens
Source: Enrichr library Jensen DISEASES
Set type: genes associated with a disease
Resource: http://diseases.jensenlab.org/

Genes (9):
ATP2C2 ATP9B ATP13A5 DSP IFT122 F7 ASTE1 ATP2A2 ATP2C1

Gene set: Hailey-Hailey disease
